Organism: Mus musculus
Source: Gene Ontology annotations
Aspect: biological process
Evidence codes: IMP mutant phenotype; NAS non-traceable author statement

Genes annotated directly (2):
- Itgav (integrin alpha V): involved in, NAS PMID:16571912
- Lhx9 (LIM homeobox protein 9): acts upstream of or within, IMP PMID:10706291

Further genes annotated to more specific terms (1):
- Smad4 (SMAD family member 4)

GO term: gonad morphogenesis
The process in which the anatomical structures of the gonads are generated and organized. A gonad is an animal organ producing gametes, e.g. the testes or the ovary in mammals.
Identifier: GO:0035262
Parent terms: is a developmental process involved in reproduction; is a animal organ morphogenesis; part of gonad development
Child terms with annotated genes: female gonad morphogenesis (1)
